Organism: Rattus norvegicus
Source: Rat Genome Database disease ontology annotations
Evidence codes: ISO sequence orthology

Genes annotated directly (10):
- Afg2a (AAA ATPase AFG2A): ISO from ClinVar PMID:25741868
- Cd163 (CD163 molecule): ISO PMID:29603182
- Gjb2 (gap junction protein, beta 2): ISO from CTD PMID:16172043
- Il17d (interleukin 17D): sexual dimorphism, ISO PMID:32031713
- Lcn2 (lipocalin 2): disease progression, ISO PMID:28256718
- Mefv (MEFV innate immunity regulator, pyrin): ISO from CTD PMID:27106250
- Nlrp3 (NLR family, pyrin domain containing 3): ISO from CTD PMID:27106250
- Nod2 (nucleotide-binding oligomerization domain containing 2): ISO from CTD PMID:27106250
- Pstpip1 (proline-serine-threonine phosphatase-interacting protein 1): ISO from CTD PMID:27106250
- Tnf (tumor necrosis factor): ISO PMID:23106544

Further genes annotated to more specific terms (3):
- Ncstn (nicastrin)
- Psenen (presenilin enhancer gamma secretase subunit)
- Psen1 (presenilin 1)

Disease: hidradenitis suppurativa
A hidradenitis that is characterized by chronic inflammation of the apocrine sweat glands, has symptom painful nodules, abscesses, sinus tract formation, scarring, erythema, pruritis, and pain, and has material basis in chronic inflammation of the apocrine sweat glands leading to recurrent folliculitis and an accompanying immune response that worsens inflammation.
Identifier: DOID:2280
Synonyms: acne inversa; acne inversas; suppurative hidradenitis
Parent terms: is a hidradenitis; is a Bacterial Skin Diseases; is a Suppuration
Child terms with annotated genes: Familial Hidradenitis Suppurativa (3)
